Organism: Mus musculus
Source: TISSUES (Jensen lab), knowledge channel; confidence from 1 to 5
Aspect: BrendaTissueOBO

Genes annotated directly (1):
- Clcn6 (chloride channel, voltage-sensitive 6): confidence 4, UniProtKB-RC

Term: chronic myeloid leukemia cell
Neoplasia of myeloid stem cells, commonest in middle-aged or elderly people, characterized by excessive numbers of circulating leucocytes, most commonly neutrophils (or precursors), but occasionally eosinophils or basophils.
Identifier: BTO:0001544
Parent terms: is a myeloid leukemia cell
